# neurofibrillary tangles

Organism: Mus musculus
Source: Mouse Genome Informatics, Mammalian Phenotype annotations of single-gene genotypes

dense intraneuronal accumulations of helical filaments (neurofilaments and microtubules) that assume twisted contorted patterns; found in subclasses of cells of the neocortex, hippocampus, brain stem, and diencephalon in individuals with Alzheimer disease and other tauopathies

Genes whose perturbation gives this phenotype (4):
- Arcn1 (archain 1): Arcn1<nur17>/Arcn1<nur17> PMID:20502676
- Hspa4 (heat shock protein family A (Hsp70) member 4): Hspa4<tm1.1Miv>/Hspa4<tm1.1Miv> PMID:20679486
- Immt (inner membrane protein, mitochondrial): Immt<Gt(AW0256)Wtsi>/Immt<+> PMID:36974636
- Psen1 (presenilin 1): Psen1<tm1Tak>/Psen1<+> PMID:16377636

Identifier: MP:0003214
Synonyms: tau protein tangles
Parent terms: is a tau protein deposits
